GO term: cellular response to salt stress
Species: Nakaseomyces glabratus CBS 138
Database: Gene Ontology annotations
Description: Any process that results in a change in state or activity of a cell (in terms of movement, secretion, enzyme production, gene expression, etc.) as a result of a stimulus indicating an increase or decrease in the concentration of salt (particularly but not exclusively sodium and chloride ions) in the environment.
Identifier: GO:0071472
Synonyms: cellular response to ionic osmotic stress; cellular salinity response
Parent terms: is a response to salt stress; is a cellular response to osmotic stress
Aspect: biological process
Evidence codes: IEA electronic annotation

Genes annotated directly (1):
- CBK1 (serine/threonine protein kinase CBK1): acts upstream of or within, IEA
